Transcription factor: HMX2 (H6 family homeobox 2)
Species: Homo sapiens
Database: ChEA3 tissue library, cervix
Content: genes co-expressed with the factor in samples of this tissue

Co-expressed genes (300):
CHST8, EN1, SPINK6, TBX15, PROC, HTR2C, NKX3-2, LHX9, SLCO1B1, FAM133A, ARMCX2, HMX3, CRLF1, HSPA8P4, HS6ST3, CCDC185, C5orf46, TRIM16L, ACKR3, ADRA2A, RP11-599B13.6, COL4A4, KCNH1, FAM13C, PCDHAC2,
CTBP2P6, GGT4P, EPHX1, PITX2, EDIL3, TNFRSF11B, NELL2, TUB, CRIP3, RP11-686D22.10, IGSF10, NPAS4, FRAS1, C6, MFAP2, RP11-341D18.5, CNR1, AKR1C2, MEIS3P1, RP1-290F12.3, NXPH2, RP1-85D24.3, COL4A3, CDX2, TNFRSF19,
CDKN2C, DLX5, RP11-411B10.4, GRM8, GPR139, COL5A1, RP11-27I1.6, ZNF503, MEGF9, PDX1, SLC35D3, AC124312.1, TMEM59L, TMEM74, STAC2, ACAT2, NKAIN3, CCND3, ADAMTS8, PTX4, CCDC34, SLAIN1, LSS, LDOC1, ZAR1,
ACLY, NAT14, BX842568.4, TSPAN3, TRIM16, FDPS, FLNA, CTC-295J13.3, SPINK13, RP11-144O23.8, DPY19L2P4, RP11-1267H10.2, CH17-8C20.4, NMU, TSSK5P, RERGL, SNX12, TUSC1, BMPER, ATXN10, NQO1, INSM1, DTYMK, CERK, PRR9,
PPIC, GABRG2, ROBO2, GLIS1, ERG28, NMB, GPC1, MAP7D2, SHISA3, CDH2, TMEFF2, TMEM97, ADAMTS3, PALM2AKAP2, SCARA3, PIK3R3, GGT2P, PLAGL1, AKR1C4, PNMA2, WNT5A, ALDH3A1, EPHA3, PABPC4L, YAP1P1,
BUD31P2, BSCL2, COL3A1, IGFL1P1, LYPD6B, LRP11, PAX4, SLC35F3, FOXQ1, FBXO32, BHLHA15, ADGRL2, RP11-434D2.10, B4GALT1, HTRA3, ALDH3A2, GGT7, STAC, PGRMC2, ARPC4, LKAAEAR1, SSTR1, DAB1, SLC10A4, CCN3,
RP11-434H6.2, MZT2B, ERVV-2, LRRC24, NACC2, RPL12P30, COX4I1P2, ESPNL, ATP9A, TADA3, PGD, TKT, FAM43B, ITGA11, RP11-125O5.2, AC087350.1, DHCR7, SLC16A9, CDIPT, RP11-93M12.1, ANOS1, NDUFS6, RP11-527L4.9, SCX, PMVK,
C1orf198, HS6ST2, NDUFAF4P2, PRDM6, MTATP6P21, CTD-2138O14.1, HNRNPAB, CYP51A1, ICMT, ACTN4, COPZ2, SP8, FADS2, GRIK2, PLA2G4A, AKR1C3, CGREF1, SLC44A5, GABRB1, KLHL1, PTMS, SCD, RAET1G, PXMP2, H2AZ2,
TAS2R8, ZC4H2, CSRP2, CACNA2D1, FN3KRP, GU182360.3, PRXL2B, LAMA4, ASPH, SOHLH1, CDKN2A, CUEDC1, MYO10, HES6, KIR3DP1, BX842568.2, RP11-439M15.1, NEU4, CTD-2014N11.3, CTD-2015B23.2, KIF26A, GOLPH3, SLC9A6, CXXC5, ANXA10,
LMO1, MTCYBP19, TAS2R10, PCSK9, ATG9A, KLHL13, RP11-874G11.1, RP11-666O2.4, BMF, ZNF428, POU3F2, GALNT1, CELSR3, A3GALT2, HNRNPUL2-BSCL2, MRAP2, NT5DC2, ECE1, ADAD1, LRRC15, RP1-85D24.1, CTBP2P4, GAPDHP71, CPXCR1, FSTL1,
RP11-568K15.2, B4GALNT1, DPY19L1, KHDRBS3, NPR3, RP11-347H15.3, RRAGA, STK32B, P3H3, HTRA1, RP11-746P2.5, OXCT1, SCT, PGRMC1, PLCXD3, AC006987.6, JPH1, ATP13A2, CHCHD3, PRMT6, GALNT10, CHLSN, WFDC1, FECH, ENDOG,
RP11-730B22.1, FEZF1, GCLM, ANO3, NDUFA3P1, ZSWIM2, GULP1, ARSB, MXD4, SAMD11, BTBD3, NAPA, MEF2A, SH3BP4, LYPD1, DND1, AZIN2, FAM89B, SAMM50, TGFBI, TSPY5P, IGFL3, RP5-874C20.6, RP11-361F15.5, AFP
